Organism: Homo sapiens
Source: CellMarker 2.0
Tissue: Undefined
Condition: normal

Marker genes (1):
- FOXP4 (forkhead box P4): experiment (PMID 33930287)

Cell type: Double-negative B cell, Undefined
Cell Ontology: CL:0000236
Papers: Dynamic landscape of immune cell-specific gene regulation in immune-mediated diseases. Cell 2021 (PMID 33930287)
